# Purkinje cell:Undefined

Organism: Homo sapiens
Source: Enrichr library CellMarker Augmented 2021
Set type: marker genes of a cell type
Resource: http://biocc.hrbmu.edu.cn/CellMarker/

Genes (26):
- ABAT (4-aminobutyrate aminotransferase)
- ALDOC (aldolase, fructose-bisphosphate C)
- ALKBH3 (alkB homolog 3, alpha-ketoglutarate dependent dioxygenase)
- ATP2A3 (ATPase sarcoplasmic/endoplasmic reticulum Ca2+ transporting 3)
- ATP2B1 (ATPase plasma membrane Ca2+ transporting 1)
- ATP2B2 (ATPase plasma membrane Ca2+ transporting 2)
- CA8 (carbonic anhydrase 8 (inactive))
- CBLN1 (cerebellin 1 precursor)
- CLU (clusterin)
- ENPP1 (ectonucleotide pyrophosphatase/phosphodiesterase 1)
- GAD1 (glutamate decarboxylase 1)
- GFAP (glial fibrillary acidic protein)
- GRIN1 (glutamate ionotropic receptor NMDA type subunit 1)
- HDAC6 (histone deacetylase 6)
- ITPR3 (inositol 1,4,5-trisphosphate receptor type 3)
- MBP (myelin basic protein)
- MPRIP (myosin phosphatase Rho interacting protein)
- MPZ (myelin protein zero)
- OMP (olfactory marker protein)
- PCP4 (Purkinje cell protein 4)
- PDE1B (phosphodiesterase 1B)
- PDE1C (phosphodiesterase 1C)
- PDE5A (phosphodiesterase 5A)
- PDE9A (phosphodiesterase 9A)
- PRKG1 (protein kinase cGMP-dependent 1)
- S100A1 (S100 calcium binding protein A1)
